Organism: Saccharomyces cerevisiae S288C
Source: Alliance of Genome Resources disease annotations
Evidence codes: IEA electronic annotation

Associated genes (1):
- KIN3 (serine/threonine protein kinase KIN3): implicated via orthology, IEA based on NEK2 (Hsa)

Disease: retinitis pigmentosa 67
A retinitis pigmentosa that has material basis in mutation in the NEK2 gene on chromosome 1q32.
Identifier: DOID:0110359
Synonyms: NEK2-RELATED CONDITION; RP67
Parent terms: is a retinitis pigmentosa
